GO0048513 organ development
Rattus norvegicus, miEAA, miRWalk GO mature

microRNAs (4):
- rno-miR-429
- rno-miR-200a-3p
- rno-miR-200c-3p
- rno-miR-200b-3p
